Organism: Homo sapiens
Source: Harmonizome dataset MiRTarBase microRNA Targets
Set type: microRNA
Association: target gene-microRNA associations from low-throughput or high-throughput microRNA targeting studies
Measurement: association by data aggregation

Genes (48):
ANKHD1, ANKRD17, ANLN, APBB2, ATF6, BAZ2B, CCIN, CCND1, CCND3, CCNE1, CCNF, CDC14A, CDC25A, CDK6, CHEK1, CNIH4, CUL2, EIF4G2, FGFR1, GTF2A1, H2AC18, H2BC12, HIF1A, IARS1, IFIH1,
ITPR1, KIF23, LAMTOR4, MAGED1, MAP2K1, MYB, NFIA, PIAS1, PLAG1, PNISR, RBM4B, SACS, SCOC, SIAH1, SMARCA5, SMURF1, SPI1, TBPL1, TMF1, TRAP1, TTC39A, WEE1, YWHAQ

Gene list: hsa-miR-424-5p
Link: http://mirtarbase.mbc.nctu.edu.tw/php/detail.php?mirtid=MIRT000653
